Organism: Drosophila melanogaster
Source: Gene Ontology annotations
Aspect: molecular function
Evidence codes: IBA biological aspect of ancestor; IDA direct assay; NAS non-traceable author statement

Genes annotated directly (2):
- AGO1 (Argonaute-1): enables, IDA PMID:16809489; IDA PMID:17662944; IDA PMID:19451544; IDA PMID:29543534; 4 more
- AGO2 (Argonaute 2): enables, IBA

Complexes and other annotated entities (1):
- miRNA RISC complex: enables, NAS PMID:16815998

Further genes annotated to more specific terms (1):
lncRNA:marge

GO term: miRNA binding
Binding to a microRNA, a 21-23 nucleotide RNA that is processed from a stem-loop RNA precursor (pre-miRNA) that is encoded within plant and animal genomes.
Identifier: GO:0035198
Synonyms: microRNA binding
Parent terms: is a regulatory RNA binding
Child terms with annotated genes: miRNA inhibitor activity via base-pairing (1)
